Organism: Homo sapiens
Source: ChEA3 tissue library, cervix
Content: genes co-expressed with the factor in samples of this tissue

Co-expressed genes (300):
FAAP100, DUS1L, NT5C, MIIP, CAPN10, NAPRT, ASPSCR1, ADCK5, FBXL6, E4F1, PIM3, TELO2, YDJC, EME2, METRN, RFNG, SLC33A2, CIMAP1B, LMF2, GPT, AJM1, TRAF4, COMTD1, HAGHL, GLI4,
HDAC10, FASTK, CHTF18, TEDC2, ABHD8, LIME1, LRRC14, PRAP1, AMDHD2, PIGQ, KLHL17, CASKIN2, PKMYT1, TIGD5, SLC26A1, TRIM47, RHPN1, MYL5, DUS3L, TONSL, PCNX3, PAXX, LRFN4, PKD1, PPP1R16A,
AP5B1, SCRIB, MAPK12, OPLAH, C8orf82, NDOR1, HSF1, FSCN2, DGKQ, RHOT2, AP5Z1, ASPNAT, N4BP3, MCRIP2, NTN3, CCDC78, PHB2, TEDC1, PYCR3, SLC49A3, ANTKMT, LENG9, SBF1, ZFPM1, JMJD4,
ABHD17A, GPAA1, CAPN15, PISD, ZDHHC8, SLC2A8, CARNS1, ZNF598, SLC16A3, SHARPIN, TP53I13, HIC2, RECQL4, NOTUM, TEPSIN, TRMT2A, FUT7, TBL3, HEXD, NME3, NPDC1, TSPAN4, BRAT1, WDR90, BCAR1,
FAM53A, SPHK1, RP11-1212A22.1, TMC6, KB-226F1.4, IRF2BP1, CYBC1, MAFG, GMPPB, PEX11G, TNFRSF12A, CBARP, THAP7, FBXW5, PLEKHG4, FCSK, NCAPH2, ADM2, DCAF15, FUOM, ZFTRAF1, GPS1, TRABD, BBC3, TAS1R3,
RELT, EGLN2, UAP1L1, PNPLA2, ABCA7, CRACR2B, ADAT3, ATG4D, RPUSD1, NUBP2, SIPA1, POLRMT, PLEKHH3, UBALD1, APBA3, SPSB3, DNASE1L2, TMEM259, ICAM5, INPP5E, ABTB2, PLEKHJ1, PRSS56, PNKP, RP11-216M21.1,
MIB2, PARP10, C19orf25, DUSP8, TRMT61A, PROB1, GLTPD2, MAMDC4, SLC25A10, PIDD1, CIAO3, SLC75A1, GCAT, BRD1, SSBP4, SIGIRR, SLC7A5P1, SNRPGP18, JUNB, B4GALNT4, CLIC3, LZTR1, FSTL3, IER2, TPRN,
ZC3H3, REXO1, PLEKHF1, F12, SACK1H, DCXR, SLC4A2, GALK1, DPP7, SBNO2, FBXL9P, CDT1, GSDMD, SLC39A13, GTF2IP13, NDUFA11, RHBDL1, RAC3, NFKB2, FBXL15, GRK6, RP11-356I18.1, H3C8, ARVCF, RP11-175B9.2,
ANKRD9, YJU2B, STK11IP, TPRA1, SNAPC4, AGRN, KIF26A, KREMEN2, PKN3, SACK1G, FBXW9, CBX6, RANBP1, SIRT7, IFRD2, CTU2, PUSL1, HIP1R, TIMM44, ARRDC1, TRAPPC14, MVD, SSC4D, DDX3X, SMIM29,
BAIAP2, BRICD5, MUS81, DAGLA, STK11, DALRD3, CLUH, ATAD3B, DMPK, PGP, TRBV14, PRR5, PCYT2, EML2, FZD9, GAS2L1, MRPL38, BOP1, PPP1R35, LRRC45, PTGES2, MRTFA, ERF, RABL6, WDR24,
RHBDD3, ERCC2, FBXL19, TAF1C, SLC52A2, MYBBP1A, GPR137, APC2, SELENOM, RP11-452D2.2, CITED4, CCDC34P1, ARHGAP39, NECAB3, EPOP, ZNF707, CORO7, SPATA2L, CPSF1, FLYWCH1, DUSP2, SPPL2B, MLST8, KIFC2, RP11-451F14.1,
CRYGN, C22orf15, PKDCC, ZGLP1, RP5-1187M17.10, NSMF, CBX4, BIN1, SCRN2, SLC25A22, COQ8B, IL17RC, AC002310.13, DGAT1, SMIM1, ARHGAP23P1, C1orf159, RP11-822E23.6, SLC25A25, MED15, DECR2, ZNF276, SESN2, PIEZO1, SLC16A11

Transcription factor: HES4 (hes family bHLH transcription factor 4)
